Organism: Homo sapiens
Source: DisGeNET, all sources
Class: Disease or Syndrome

Score 0.3 or more (1):
- NR3C1 (nuclear receptor subfamily 3 group C member 1)

Score below 0.1, mostly text-mined (103):
KMT2A, ABCB1, FKBP5, GRP, HDAC2, PIK3CA, PIK3CB, PIK3CD, PIK3CG, BCL2, FKBP4, IL6, IL7, MCL1, MIF, POMC, TNF, BCL2L11, TBC1D9, MIR128-2, MIR142, MIR221, ADCY9, JAG1, AKT1,
AKT2, ANXA2, BDNF, CASP1, RUNX1, MS4A1, CDK4, CDK6, CDKN1C, CRP, CYP3A7, CYP2B6, CYP3A5, DPT, DUSP1, ENO2, FOS, FOSB, MTOR, GLI2, MSH6, HIF1A, HSP90AB1, IFNG, IGF1,
IL1B, IL2, IL4, IL7R, JUN, JUNB, JUND, LCK, NR3C2, MMP9, MUC1, MAPK8, MAP2K7, RELA, S100A8, S100A9, SMARCA1, SOAT1, SRC, SYT1, TGFB1, TOP2A, NR2C2, UMOD, USP9X,
ARID1A, SRSF9, HDAC9, IKZF1, NCOA2, MYBBP1A, CIB2, ACAD8, PELP1, KRT20, GAS5, CRLF2, GORASP1, WNK1, TBL1XR1, NLRP3, USP17L2, USP17L9P, MIR17, MIR182, USP17L24, USP17L25, USP17L26, USP17L27, USP17L28,
USP17L29, USP17L30, LINC02605

Disease: Glucocorticoid Receptor Deficiency
UMLS: C1841972
